Organism: Dictyostelium discoideum
Source: Gene Ontology annotations
Aspect: molecular function
Evidence codes: IPI physical interaction

Genes annotated directly (1):
- calA (hypothetical protein): enables, IPI with cadA PMID:23441816

Further genes annotated to more specific terms (1):
csaA

GO term: cell adhesion molecule binding
Binding to a cell adhesion molecule.
Identifier: GO:0050839
Synonyms: CAM binding
Parent terms: is a protein binding
Child terms with annotated genes: cell adhesion mediator activity (1)
